Relations of Homo sapiens ZNF333 in curated interaction databases, through Pathway Commons

ZNF333 interacts with ARL15 (IntAct/BioGRID) [PMID 28514442]; ASPM (IntAct/BioGRID) [PMID 28514442]; CASP6 (IntAct) [PMID 32814053]; CBX5 (BioGRID) [PMID 33961781]; CCK (IntAct) [PMID 32814053]; DNALI1 (IntAct) [PMID 32814053]; DVL2 (BioGRID) [PMID 34299191]; FGFR3 (IntAct) [PMID 32814053]; GRIN2C (IntAct) [PMID 32814053]; GSN (IntAct) [PMID 32814053]; HJURP (BioGRID) [PMID 33961781]; KDM1A (IntAct/BioGRID) [PMID 23455924]; KLF11 (IntAct) [PMID 32814053]; LAMP2 (IntAct) [PMID 32814053]; MTPAP (BioGRID) [PMID 33961781]; POGK (BioGRID) [PMID 33961781]; RECQL4 (BioGRID) [PMID 29229926]; SENP5 (BioGRID) [PMID 33961781]; SPTAN1 (BioGRID) [PMID 17607528]; TRIM28 (BioGRID) [PMID 26186194, 33961781]; TRIM33 (BioGRID) [PMID 33961781]; TRIM39 (BioGRID) [PMID 33961781]; TRIM55 (BioGRID) [PMID 31391242]; TRIM63 (BioGRID) [PMID 31391242]; TUBB2B (BioGRID) [PMID 33961781].
ZNF333 interacts with TYK2 (BioGRID) [PMID 26186194]; UBQLN1 (IntAct) [PMID 32814053]; ZDHHC17 (IntAct/BioGRID) [PMID 24705354]; ZFP36L2 (BioGRID) [PMID 29449217]; ZNF195 (BioGRID) [PMID 33961781].